Organism: Drosophila melanogaster
Source: Gene Ontology annotations
Aspect: molecular function
Evidence codes: IBA biological aspect of ancestor; IEA electronic annotation; IGI genetic interaction; ISS sequence or structural similarity

Genes annotated directly (4):
- AlaRS (Alanyl-tRNA synthetase): enables, IBA
- AlaRS-m (Alanyl-tRNA synthetase, mitochondrial): enables, ISS; IBA
- beta-PheRS (Phenylalanyl-tRNA synthetase, beta-subunit): enables, IGI with alpha-PheRS PMID:25427601
- ThrRS (Threonyl-tRNA synthetase): enables, ISS

Genes annotated directly: enables, IEA (8):
- CG10802 (uncharacterized protein)
- Dtd
- IleRS (Isoleucyl-tRNA synthetase)
- IleRS-m (Isoleucyl-tRNA synthetase, mitochondrial)
- LeuRS (Leucyl-tRNA synthetase)
- LeuRS-m (Leucyl-tRNA synthetase, mitochondrial)
- ValRS (Valyl-tRNA synthetase)
- ValRS-m (Valyl-tRNA synthetase, mitochondrial)

GO term: aminoacyl-tRNA deacylase activity
The hydrolysis of an incorrectly aminoacylated tRNA.
Identifier: GO:0002161
Synonyms: aminoacyl-tRNA editing activity
Parent terms: is a carboxylic ester hydrolase activity; is a catalytic activity, acting on a tRNA; is a deacylase activity
Child terms with annotated genes: Ser-tRNA(Ala) deacylase activity (1); D-aminoacyl-tRNA deacylase activity (1); Gly-tRNA(Ala) deacylase activity (1)
